# PMC7279704 F1

Organism: Homo sapiens
Source: Enrichr library PFOCR Pathways 2023
Set type: genes read from a pathway figure of a published paper
Resource: https://pfocr.wikipathways.org/

Genes (17):
- OGG1 (8-oxoguanine DNA glycosylase)
- CPD (carboxypeptidase D)
- PALB2 (partner and localizer of BRCA2)
- SSB (small RNA binding exonuclease protection factor La)
- ATR (ATR checkpoint kinase)
- BRCA1 (BRCA1 DNA repair associated)
- TP53 (tumor protein p53)
- BRCA2 (BRCA2 DNA repair associated)
- IGF1 (insulin like growth factor 1)
- ERCC3 (ERCC excision repair 3, TFIIH core complex helicase subunit)
- TERT (telomerase reverse transcriptase)
- XPA (XPA, DNA damage recognition and repair factor)
- ERCC4 (ERCC excision repair 4, endonuclease catalytic subunit)
- XPC (XPC complex subunit, DNA damage recognition and repair factor)
- ATM (ATM serine/threonine kinase)
- RAD51 (RAD51 recombinase)
- XRCC5 (X-ray repair cross complementing 5)

Study: PMC7279704
